Organism: Homo sapiens
Source: Probes & Drugs

Targets (4):
- CTSB (cathepsin B): biochemical pActivity 4.29
- CTSS (cathepsin S): biochemical pActivity 5.13
- CTSK (cathepsin K): biochemical pActivity 8.32
- CTSL (cathepsin L): biochemical pActivity 6.17

Compound: PD081405
